Set: Whole Blood Female 60-69
Species: Homo sapiens
Database: Enrichr library GTEx Tissues V8 2023
Set type: genes expressed above or below average in a tissue or tissue sample
Resource: https://gtexportal.org/home/

Up-regulated or higher (100):
- ALAS2 (5'-aminolevulinate synthase 2)
- APOBR (apolipoprotein B receptor)
- GPSM3 (G protein signaling modulator 3)
- RAC2 (Rac family small GTPase 2)
- EPB42 (erythrocyte membrane protein band 4.2)
- ITGAM (integrin subunit alpha M)
- IFIT1B (interferon induced protein with tetratricopeptide repeats 1B)
- CCL5 (C-C motif chemokine ligand 5)
- ITGAX (integrin subunit alpha X)
- LCP1 (lymphocyte cytosolic protein 1)
- C1orf162 (chromosome 1 open reading frame 162)
- SLC25A37 (solute carrier family 25 member 37)
- CDKN2D (cyclin dependent kinase inhibitor 2D)
- GYPC (glycophorin C (Gerbich blood group))
- HBD (hemoglobin subunit delta)
- DHX34 (DExH-box helicase 34)
- CD300A (CD300a molecule)
- KIR2DL4 (killer cell immunoglobulin like receptor, two Ig domains and long cytoplasmic tail 4)
- RGL4 (ral guanine nucleotide dissociation stimulator like 4)
- FBXO7 (F-box protein 7)
- SYTL3 (synaptotagmin like 3)
- SPI1 (Spi-1 proto-oncogene)
- ITGB2 (integrin subunit beta 2)
- TNFRSF1B (TNF receptor superfamily member 1B)
- TLR2 (toll like receptor 2)
- FKBP8 (FKBP prolyl isomerase 8)
- GZMB (granzyme B)
- WAS (WASP actin nucleation promoting factor)
- NLRP3 (NLR family pyrin domain containing 3)
- BIN2 (bridging integrator 2)
- NCF2 (neutrophil cytosolic factor 2)
- ACAP1 (ArfGAP with coiled-coil, ankyrin repeat and PH domains 1)
- HBA2 (hemoglobin subunit alpha 2)
- SLC2A3 (solute carrier family 2 member 3)
- XPO6 (exportin 6)
- LILRB3 (leukocyte immunoglobulin like receptor B3)
- TMEM71 (transmembrane protein 71)
- APBB1IP (amyloid beta precursor protein binding family B member 1 interacting protein)
- C5AR1 (complement C5a receptor 1)
- ADIPOR1 (adiponectin receptor 1)
- ADGRE5 (adhesion G protein-coupled receptor E5)
- PROK2 (prokineticin 2)
- IFITM2 (interferon induced transmembrane protein 2)
- OR2W3 (olfactory receptor family 2 subfamily W member 3)
- RIN3 (Ras and Rab interactor 3)
- LRRC25 (leucine rich repeat containing 25)
- PF4 (platelet factor 4)
- PGLYRP1 (peptidoglycan recognition protein 1)
- CEACAM8 (CEA cell adhesion molecule 8)
- MFSD2B (MFSD2 lysolipid transporter B, sphingolipid)
- IL2RG (interleukin 2 receptor subunit gamma)
- LCP2 (lymphocyte cytosolic protein 2)
- SELL (selectin L)
- LSP1 (lymphocyte specific protein 1)
- CEACAM21 (CEA cell adhesion molecule 21)
- CXCR4 (C-X-C motif chemokine receptor 4)
- SLC11A1 (solute carrier family 11 member 1)
- CSF3R (colony stimulating factor 3 receptor)
- SIRPB1 (signal regulatory protein beta 1)
- FCN1 (ficolin 1)
- GATA1 (GATA binding protein 1)
- SLC25A39 (solute carrier family 25 member 39)
- MEFV (MEFV innate immunity regulator, pyrin)
- CXCR1 (C-X-C motif chemokine receptor 1)
- ARRB2 (arrestin beta 2)
- FCAR (Fc alpha receptor)
- HBA1 (hemoglobin subunit alpha 1)
- TRIM58 (tripartite motif containing 58)
- AOAH (acyloxyacyl hydrolase)
- FGD3 (FYVE, RhoGEF and PH domain containing 3)
- LAPTM5 (lysosomal protein transmembrane 5)
- PTPRC (protein tyrosine phosphatase receptor type C)
- NKG7 (natural killer cell granule protein 7)
- GP9 (glycoprotein IX platelet)
- ARHGAP45 (Rho GTPase activating protein 45)
- SLC4A1 (solute carrier family 4 member 1 (Diego blood group))
- RHOG (ras homolog family member G)
- R3HDM4 (R3H domain containing 4)
- HCST (hematopoietic cell signal transducer)
- SELPLG (selectin P ligand)
- IL18RAP (interleukin 18 receptor accessory protein)
- SMAP2 (small ArfGAP2)
- CYTIP (cytohesin 1 interacting protein)
- CD7 (CD7 molecule)
- PRAM1 (PML-RARA regulated adaptor molecule 1)
- KIR2DL1 (killer cell immunoglobulin like receptor, two Ig domains and long cytoplasmic tail 1)
- TREM1 (triggering receptor expressed on myeloid cells 1)
- HBB (hemoglobin subunit beta)
- MPP1 (MAGUK p55 scaffold protein 1)
- CTSW (cathepsin W)
- VSIR (V-set immunoregulatory receptor)
- CST7 (cystatin F)
- THEMIS2 (thymocyte selection associated family member 2)
- ADGRG3 (adhesion G protein-coupled receptor G3)
- ADAM8 (ADAM metallopeptidase domain 8)
- FMNL1 (formin like 1)
- PADI4 (peptidyl arginine deiminase 4)
- SAMSN1 (SAM domain, SH3 domain and nuclear localization signals 1)
- MYO1F (myosin IF)
- MXD1 (MAX dimerization protein 1)
